GO term: cellular response to reactive oxygen species
Species: Escherichia coli K-12
Database: Gene Ontology annotations
Description: Any process that results in a change in state or activity of a cell (in terms of movement, secretion, enzyme production, gene expression, etc.) as a result of a reactive oxygen species stimulus. Reactive oxygen species include singlet oxygen, superoxide, and oxygen free radicals.
Identifier: GO:0034614
Synonyms: cellular response to active oxygen species; cellular response to AOS; cellular response to reactive oxidative species; cellular response to reactive oxygen intermediate; cellular response to ROI; cellular response to ROS
Parent terms: is a response to reactive oxygen species; is a cellular response to oxidative stress; is a cellular response to oxygen-containing compound
Child terms with annotated genes: cellular response to hydrogen peroxide (12); cellular response to oxygen radical (5)
Aspect: biological process
Evidence codes: IDA direct assay; IEP expression pattern; IMP mutant phenotype

Genes annotated directly (3):
- lfgB (CP4-57 prophage protease): acts upstream of or within, IDA PMID:38206055
- yggE (DUF541 domain-containing protein YggE): acts upstream of or within, IEP PMID:15870370; IMP PMID:15870370
- mdtK (multidrug efflux pump MdtK): involved in, IMP PMID:20463878

Further genes annotated to more specific terms (17):
ycfJ ygiW yodD pdeF katG sodC sodB ychH sodA trxB eamA uspE zinT yjaA yhcN cybB ydeI
